basilar membrane
Mus musculus, Alliance of Genome Resources curated wild-type expression

Identifier: EMAPA:35166
Parent terms: part of cochlear duct
Aspect: anatomical structure

Genes expressed here (14):
- Aqp7 (aquaporin 7): (TS28, immunohistochemistry) PMID:12031518
- Ca12 (carbonic anhydrase 12): (TS28, RNA in situ) PMID:23233153
- Ca2 (carbonic anhydrase 2): (TS28, RNA in situ) PMID:23233153
- Gata3un (Gata3 upstream neighbor): (TS27, RNA in situ) PMID:28819115
- Gjb1 (gap junction protein, beta 1): (TS28, RNA in situ) PMID:14516671; (TS27, RNA in situ) PMID:14516671
- Gjb3 (gap junction protein, beta 3): (TS27, RNA in situ) PMID:14516671; (TS28, RNA in situ) PMID:14516671
- Homer1 (homer scaffolding protein 1): (TS27, RNA in situ) PMID:32070057
- Homer2 (homer scaffolding protein 2): (TS27, RNA in situ) PMID:32070057
- Homer3 (homer scaffolding protein 3): (TS27, RNA in situ) PMID:32070057
- Malat1 (metastasis associated lung adenocarcinoma transcript 1 (non-coding RNA)): (TS27, RNA in situ) PMID:28819115
- Mir6715 (microRNA 6715): (TS27, RNA in situ) PMID:24942165
- Mirc35hg (microRNA cluster 35, host gene): (TS27, RNA in situ) PMID:28819115
- Nr2f1 (nuclear receptor subfamily 2, group F, member 1): (TS27, immunohistochemistry) PMID:15907456; (TS28, immunohistochemistry) PMID:15907456
- Tnc (tenascin C): (TS28, immunohistochemistry) PMID:10102501
